Biermer disease
Homo sapiens, Enrichr library Rare Diseases AutoRIF ARCHS4 Predictions

Set type: genes associated with a disease
Resource: https://amp.pharm.mssm.edu/geneshot/

Genes (200):
RHOG, NOD2, IRF1, NCF4, LGALS9, VSIR, GMIP, OAZ1, GRN, UNC93B1, MPEG1, TLR8, CTSS, TNFAIP2, AOAH, AQP9, ARHGAP30, OGFRL1, SMAP2, AMPD3, ITM2B, LILRB4, FPR2, CD4, HLA-A,
TLR4, LITAF, MAN2B1, RASSF5, ADGRE2, IL17RA, MYO1F, LRRC25, MGAT1, MYD88, CYTH4, NCF1, CFP, MYO9B, SPI1, ADAM8, CCR5, SIGLEC5, SQOR, NCKAP1L, PTAFR, PILRA, SLC15A3, ARHGAP27, ELL,
ITGAM, OSCAR, GRK2, LCP1, LILRB1, ARHGAP4, IL6R, THEMIS2, PFKFB3, PRKCD, GPR84, TOM1, ADA2, ARPC1B, ELF4, LCP2, SLC43A2, TNFRSF14, LILRB2, LSP1, NADK, MOB3C, RELB, PLEKHO1, TRAF1,
PLAUR, FGR, IRF5, MAP2K3, HCK, CORO1A, LILRB3, EFHD2, AP5B1, TRIM25, NCF1B, PPM1M, ITGAX, CTSZ, SRC, FCGRT, C3AR1, DHX58, CSF1R, GNAI2, C1QC, TBXAS1, TLR1, SIRPA, TNFSF13,
PIK3R5, CYBB, TGFB1, IL10RA, CCRL2, NINJ1, FMNL1, RPS6KA1, NFKBIE, FTL, SIGLEC9, ADGRE5, STXBP2, ARAP1, PLCB2, OGFR, PTPN6, SIGLEC1, SECTM1, VAV1, NPL, HLA-B, GRAMD1A, ARHGAP45, RASSF2,
FERMT3, NFAM1, HK3, CD53, TNIP1, RIN3, TMEM127, IFI30, VASP, WIPF1, STAT6, BCL3, ARRB2, LAPTM5, CD14, PSAP, AIF1, CASP5, TLR2, CCR1, EMILIN2, HCLS1, ABTB1, SH3BP1, SBNO2,
CORO7, CYTH1, TCIRG1, FCER1G, ICAM1, RNF19B, WAS, PLEKHO2, CSF2RB, NFKB2, ZC3H12A, TYROBP, PLBD1, MMP19, APOBR, ADORA2A, TNFRSF1B, TFEB, CEBPB, NCF2, C5AR1, CYBA, TPP1, TAP1, LILRA6,
EHD1, LYN, GPSM3, TICAM1, MX2, STX11, ALOX5, DOK3, NLRC4, EVI2B, TSC22D4, STK40, SHKBP1, ACSL1, CLEC4E, PPP1R18, NCF1C, RAB7B, TYMP, GBP2, IFNGR2, MYO1G, HLA-E, PIK3AP1, USF2
